Organism: Homo sapiens
Source: Enrichr library DisGeNET
Set type: genes associated with a disease
Resource: https://www.disgenet.org

Genes (507):
DDX53, OPN1MW, EBNA1BP2, GLRX3, ZEB1, GAST, MMP9, MIR625, CEACAM7, DCC, RNF111, UMPS, MIR21, FBLIM1, ITGA5, SMR3B, SDC2, S100A4, EPCAM, NOS1, ZKSCAN3, EZR, PPARG, TM4SF4, HSPA9,
CD9, OPN1MW2, APLP2, ELK3, EPHB1, FGFR4, DPYD, HPN, TACSTD2, CCL20, B3GAT1, HK2, DBNL, CCAT1, BACE2, MLRL, MMP11, TNFRSF10B, ENTPD1, ANKRD12, MIR192, ASCL2, ITGAV, EPHA4, GOLPH3,
MIR141, IL9, VIM, CTNNB1, ANXA5, RUNX2, HSP90B1, EP300, MIR15B, MET, DDX43, MIR708, MIR29C, HCRTR1, MYC, CCND1, MIR181A2, POFUT4, MOB1A, FUT5, RPS6, ABCG2, WIF1, MIR198, PARG,
CSF2, VTA1, TIAM1, UCHL1, HPSE, BCL2, FGF13, WNT3A, SPRY2, FSTL1, NTRK2, GPI, DHFR, OBP2A, PIK3CD, AQP4, FGFR1, F3, TGM2, AQP5, IQSEC1, MAP2K1, FUT7, SOX2, PCSK9,
MMP1, CXCR2, DPP4, CXCR4, IL13, KCNQ1, HNRNPKP2, SPP1, MRTFA, FOSL1, CD24, PMEPA1, NR4A2, RABEPK, LEF1, ADAM12, SLC25A37, COMMD3-BMI1, ARHGEF2, ENTPD5, NME1, MIR34A, MFAP3L, STK11, FOXM1,
NDRG1, IL32, ATF3, WASF2, NANOG, NCAM1, H19, MYOG, S100B, PTK7, CHGA, KLK6, TIMM8A, YES1, ATN1, ACTB, MSX2, NKX2-3, ACKR3, CLOCK, PLAU, CCKBR, TGFB1I1, S100A6, MLLT11,
RPLP0, TMSB10, CYP2B6, ANGPTL2, FOXA2, MIR214, ABCB1, MIR122, PCDH10, CCL5, FASN, EGFR, KDM6B, IGF1R, CCR6, PTTG1, LGALS1, PYGO2, LCN2, SNHG16, ZNF217, SLC22A3, CSF1, NRG1, PDK1,
KIF22, MIR125A, HGF, CCND3, USP22, CPE, CBX8, NES, WEE1, MIR335, CRIPTO, TEK, DPYSL3, ONECUT1, POTEF, CCL15, MGMT, KRT20, LANCL1, TIMP1, MIR107, NFKB1, MMP12, PRB2, ERCC1,
CXCL12, ESRP1, CD34, KDR, POFUT3, CD68, MDM2, MPL, FEV, DRG1, TUSC3, BAAT, OPN1MW3, PDGFRB, RPPH1, EPHB2, RASA1, FPGS, PPFIA1, FLNA, RASSF1, CFTR, BRD4, RPSA, MACC1,
ALX4, PIM3, MMP2, MIR493, HPP1, KLK7, CES2, SLIT2, SMAD7, FGF7, ALB, MAPK1, TPO, SPARCL1, TNC, CCR1, MIR885, CEACAM6, SMOC2, HNF4A, MIR146A, RRM1, CD46, AKT2, G3BP1,
CA9, MTA1, SIRT1, PTH, CLEC4M, PTEN, OR51E1, SST, IQGAP1, HSP90AA1, TYMS, ERBB2, HPC3, MIR29A, ANGPTL7, MTSS1, S1PR1, BAX, MMP7, TIMP2, CRP, HOTAIR, LGALS3, PKLR, TP53,
DVL1, TMSB4X, KRAS, CCL2, SPARC, MIR429, PRDM14, CALD1, SEMA3F, MUC1, ADAM9, CFH, PAGE4, CD44, CLU, SMAD4, HBB, BRCA2, MMRN1, CEACAM3, HNF1B, MIR23A, CXCL1, TAC1, DICER1,
MIR143, ULK1, PSMD7, ROBO1, FGFR2, HSPA5, GAB2, TSPAN8, MZF1, TNF, VEGFA, NOS2, PTP4A3, NOTCH1, MIR204, EGF, IGF2, MIR483, IL6, CLDN2, ANXA2, SERPINE1, ESR1, GLB1, TP63,
TNFSF14, APOBEC3G, CKB, ETV4, TNNI3, ASS1, GOPC, CXCL8, KAT2B, TTF1, FST, DLD, ERBB3, SMPD1, ACE, ARMH1, MSLN, CCNG1, MIR99B, ALK, IFNB1, MIR10B, TNFRSF1B, EREG, GRPR,
MT-CO2, MST1, MIR182, TYMP, ATRX, PDGFC, PSG2, GLM4, APAF1, IL15RA, APC, MIR28, RET, ITK, AGT, PTGS2, EMX2, MIR203A, MMP13, L1CAM, CD82, SERPINB2, MTDH, GH1, KIT,
CEACAM1, LOC107984055, MIR200A, FN1, HIF1A, PIK3CB, RAB8A, EDNRA, BMI1, CRIPTO3, AFP, PPP1R2C, SASH1, PROM1, GAPDH, CEACAM5, EZH2, COL18A1, WNT2, UPP1, OGG1, IL2, SSTR2, SRGN, MIR542,
KL, TGFBR1, AURKB, PSCA, MIR30A, PECAM1, TFPI2, SERPINF1, SRC, MSH2, MIA, TBL1XR1, NEK2, BMP7, MUC5AC, PCNA, CDKN2A, NRP1, SNCG, DDR1, MAGEA3, ANGPT2, TIMP3, AURKA, ANGPT1,
HP, FLT1, FLT4, MSC, MIR422A, PRL, IRS1, NTRK1, SLC4A9, E2F1, CEACAM4, MAPK3, SPANXC, GNA13, GPC3, DLL4, ICAM1, ESR2, LCK, SLC1A5, TMEM238L, AKT1, C1QBP, CHAF1A, IGFBP2,
ZEB2, AXL, MEN1, AREG, MIR363, B3GNT7, WNT5A, OLFM4, SPANXA1, GSN, LIAT1, SELE, FUT6, AICDA, PIK3CA, MIR652, MIR155, HNRNPM, TNFSF10, ACTR2, CST7, TM4SF1, PIK3CG, ARL2BP, SLC6A2,
DCLK1, CASP3, HEXIM1, RUNX1T1, ITGAM, BRAF, ELAVL2, CEMIP, ANGPTL6, PPBP, MIR340, MTHFR, BRMS1, YY1AP1, AR, PSMD10, THPO, HOXC8, SETD2, MAP2K7, FUS, SHH, TBC1D9, YAP1, SPANXA2,
CCR7, OTUB1, RRM2B, FUT9, DELEC1, ATOH1, TNFRSF10A

Gene list: Secondary malignant neoplasm of liver
